GO term: cell-substrate junction assembly
Species: Xenopus tropicalis
Database: Gene Ontology annotations
Description: The aggregation, arrangement and bonding together of a set of components to form a junction between a cell and its substrate.
Identifier: GO:0007044
Parent terms: is a cell junction assembly; is a cell-substrate junction organization
Child terms with annotated genes: hemidesmosome assembly (1); focal adhesion assembly (1)
Aspect: biological process
Evidence codes: IBA biological aspect of ancestor

Genes annotated directly (1):
- fn1 (fibronectin 1): involved in, IBA

Further genes annotated to more specific terms (2):
- coro2b (coronin, actin binding protein, 2B)
- plec (plectin)
